Disease: Familial Hemophagocytic Lymphocytosis
Species: Homo sapiens
Database: DisGeNET, all sources
UMLS: C0272199
Class: Disease or Syndrome

Score 0.3 or more (5):
STXBP2, PRF1, STX11, UNC13D, HAVCR2

Score 0.1 to 0.3 (2):
- FHL2 (four and a half LIM domains 2)
- FHL3 (four and a half LIM domains 3)

Score below 0.1, mostly text-mined (28):
FHL5, IFNG, RAB27A, IL2, IL6, TNF, AP3B1, CD19, FHL1, GZMB, IL10, IL18, LAMP1, SH2D1A, MYD88, PTPN6, S100A1, S100B, TAP1, TRBV20OR9-2, TYK2, NR0B2, SNAP23, CD163, GNLY,
SMUG1, COA7, IL33
